Organism: Mus musculus
Source: RegNetwork

Targets (224):
Cbfb, Pard3, Foxj3, Asic5, Ippk, Rab5if, Fnbp1, Bach2, Lrrc59, Tesk2, Kcnh5, Polr3d, Rreb1, Asph, Patz1, Trpc3, Nup58, Dpyd, Gad2, Cck, Celf2, Vezf1, Clcn5, Clta, Abcc12,
Il6st, Kat2b, Creg2, Snx16, Hgf, Klhl29, Cnn3, Cdsn, Fbxo45, Ngrn, Arap3, 5430421N21Rik, Rab11a, Wdr47, Crip3, Sp3, Tjp1, Marchf6, BC048507, Ube2d2a, Zc3h13, Cd200r1, Itpr3, Glcci1, Ccdc88a,
Peli1, Prxl2c, Strn3, Rgs17, Tg, Wasl, Sp4, Runx1, Cask, Ptprg, Sim1, Zbtb20, Samd5, Cul5, Commd8, Mstn, Dtna, F2rl3, Phf21a, Nr3c1, Wrnip1, Rad51ap1, Pabir2, Zfp423, Etv5,
Ash1l, Azin1, Fnbp1l, Gnas, Kcnj2, Treml1, Schip1, Rnf220, App, Wapl, Rab27b, Sh3kbp1, Picalm, Msh6, Rab39b, Slc39a11, Dsc1, Mmp14, Aggf1, Pitx2, Gpr101, Serpine2, Bcl2l1, Tbc1d7, Bcor,
Lpgat1, Krtap9-3, Tet3, Rap1gds1, Tapt1, Wnk2, Nup153, Slc35d3, Prmt2, Cdh22, Paqr9, Gabra1, Sp9, Sp8, Celsr3, Naa35, Atl2, Fggy, Uhrf2, Eda, Gm4567, Ankra2, Chka, Baz1a, Eloa,
Nox4, Dbx2, Lin28b, Cdyl, Magel2, Tor2a, Fubp1, Mgat4d, Prkcb, Isoc1, Ccdc15, Nbeal1, Epc1, Acrbp, Spns1, Ulk2, Pde4b, Lrba, Cyp26a1, Stbd1, Jmjd1c, Sox6, Cpne2, Agtr1a, Barhl2,
Sorbs2, Sema3d, Arhgap21, Rchy1, Zfp292, Shtn1, Rtn2, Sip1, Hras, Vsig4, Slc9a6, Tdrd7, Tsen34, Cep170, Lcmt2, Msi2, Gm5891, Hecw1, Rgs1, Agfg1, Ndufs4, Tcf7l2, Birc6, Srsf10, Cdc16,
Ccdc181, Tardbp, Acadl, Gm9, Nrxn3, Nphp4, Nck1, Pakap, Serpinb5, Csn1s2b, Ccdc183, Ythdf3, Lrrn1, Slitrk4, Hoxd1, Zfp36l2, Pappa2, Mdga2, Xrcc4, Celf4, Cyb5b, Irak1, Kcnn2, Edil3, Tmem59,
Osbp, Cd247, Cd8a, Luc7l2, Cdkl4, Rhobtb1, Zfp474, Dnaaf6, Adgrb3, Eya1, Bltp1, Akr1c20, Hnrnpr, Rnf125, Lats2, Ccdc160, Auh, Sat1, Ttbk2, Pnn, Tnfaip1, Utrn, Mark3, Galnt5

Regulator: mmu-miR-380-3p
